regulation of homologous chromosome segregation
Macaca mulatta, Gene Ontology annotations

Any process that modulates the rate, frequency, or extent of homologous chromosome segregation, the cell cycle process in which replicated homologous chromosomes are organized and then physically separated and apportioned to two sets during the first division of the meiotic cell cycle. Each replicated chromosome, composed of two sister chromatids, aligns at the cell equator, paired with its homologous partner; this pairing off, referred to as synapsis, permits genetic recombination. One homolog (both sister chromatids) of each morphologic type goes into each of the resulting chromosome sets.

Identifier: GO:0060629
Parent terms: is a regulation of chromosome segregation; is a regulation of reproductive process
Regulates: regulates homologous chromosome segregation
Aspect: biological process
Evidence codes: IEA electronic annotation

Genes annotated directly (2):
- HORMAD1 (HORMA domain containing 1): involved in, IEA
- IHO1 (interactor of HORMAD1 1): involved in, IEA
